Gene class: Elongation factor
Species: Homo sapiens
Database: Human Protein Atlas

Genes (15):
- TSFM (Ts translation elongation factor, mitochondrial)
- EEF1D (eukaryotic translation elongation factor 1 delta)
- TUFM (Tu translation elongation factor, mitochondrial)
- EEF1A1 (eukaryotic translation elongation factor 1 alpha 1)
- EEF1A2 (eukaryotic translation elongation factor 1 alpha 2)
- EFL1 (elongation factor like GTPase 1)
- EIF5AL1 (eukaryotic translation initiation factor 5A like 1)
- ABTB1 (ankyrin repeat and BTB domain containing 1)
- EEF1G (eukaryotic translation elongation factor 1 gamma)
- HBS1L (HBS1 like translational GTPase)
- EIF5A (eukaryotic translation initiation factor 5A)
- EEF1B2 (eukaryotic translation elongation factor 1 beta 2)
- EIF5A2 (eukaryotic translation initiation factor 5A2)
- GFM1 (G elongation factor mitochondrial 1)
- EEF2 (eukaryotic translation elongation factor 2)
